Organism: Xenopus laevis
Source: Alliance of Genome Resources disease annotations
Evidence codes: IEA electronic annotation

Associated genes (3):
- hsd17b3.L (hydroxysteroid (17-beta) dehydrogenase 3 L homeolog): implicated via orthology, IEA based on HSD17B3 (Hsa)
- amh.S (anti-Mullerian hormone S homeolog): implicated via orthology, IEA based on AMH (Hsa)
- amh.L (anti-Mullerian hormone L homeolog): implicated via orthology, IEA based on AMH (Hsa)

Further genes annotated to more specific terms (98):
zswim7.L nr0b1.L pole.L hsd11b1.L nr5a1.S star.L clpp.S zfpm2.L kat7.L anos1.L dap3.L sox10.S dhh.S cyp21a2.L cyb5a.S star.S mrps22.L esr2.L fgfr1.L dhx37.L nr2f2.S ar.L lmna.S sox9.S nr5a1.L
prokr1.L gata4.S hsd11b1.S bmp15.L por.L dhx37.S vdr.S igf1.S gata4.L colec11.L il6st.S zfpm2.S hrob.S las1l.S cyp19a1.L hrob.L ren.S il6st.L cyp17a1.L cbx2.S mcm9.L twnk.L rxfp2.L wt1.S hoxd13.S
alx4.S prokr1.S wnt4.S alx4.L sox10.L cyp11a1.S las1l.L spidr.L prok2.L hdac8.L igf1.L nr2f2.L map3k1.S lars2.L nr0b1.S nup107.S h6pd.L akr1c2.L lmna.L amhr2.L eral1.L akr1c2.S prok2.S hhat.L wnt4.L
rxfp2.S akr1c4.S dhh.L fgfr1.S hoxd13.L h6pd.S kat7.S stard8.L map3k1.L por.S cyb5a.L sox9.L cbx2.L clpp.L amhr2.S lhcgr.S psmc3ip.L hsd17b4.L wt1.L anos1.S vdr.L igfals.L hars2.L

Disease: disorder of sexual development
A gonadal disease that is characterized by atypical development of chromosomal, gonadal, or anatomic sex.
Identifier: DOID:1923
Synonyms: ambiguous genitalia; disorder of sexual differentiation; Disorders of Sex Development; disorders of sexual development; genital ambiguities; Genital Ambiguity
Parent terms: is a gonadal disease; is a Urogenital Abnormalities
Child terms with annotated genes: Mullerian aplasia and hyperandrogenism (2); methemoglobinemia and ambiguous genitalia (2); cryptorchidism (10); hyperandrogenism (8); gynecomastia (6); gonadal dysgenesis (47); pseudohermaphroditism (7); androgen insensitivity syndrome (3); Adrenogenital Syndrome (18); Sex Chromosome Disorders of Sex Development (4); 46, XY Disorders of Sex Development (43); 46, XX Disorders of Sex Development (24)
